Gene set: Typhoid fever
Species: Homo sapiens
Database: Enrichr library Rare Diseases AutoRIF Gene Lists
Set type: genes associated with a disease
Resource: https://amp.pharm.mssm.edu/geneshot/

Genes (125):
ABO ADA AFP AGA ANG ATR BAD BAX BCR BID BOLL C2 C3 C5 CAPS CASP1 CASP3 CAST CD14 CD27 CD28 CD38 CD4 CD40 CD68
CD69 CD80 CDC42 CFTR CHAD CIC CIT CRP CRYZ DERA DPT F2 FAS G6PD GAL GALE GALT GAN GLA GPT HAMP HDC HEXA HLA-B HLA-DQB1
HLA-DRB1 HLA-E HP IDS IFNG IL10 IL17C IL18 IL1B IL2 IL23A IL2RG ITCH KIT LAT LBP LPO LPP LTB MAG MAK MAL MALL MARS1 MBP
MICA MIP MLN MOK MPG MPI MSC MSN MX1 MYD88 NARS1 NLRC4 NOS2 NTS NUCLEOLIN OMP PALM PIP POLE POLI POLL POMC PRKN RAB32 RAC1
RAN REN RHO SARS1 SELL SLC11A1 SMS SP4 SPI1 SRI STS TAT TF TG TLE5 TLR2 TLR4 TLR5 TNF TOP2A TYR UBC UST VAC14 VIT
